Methoxyflurane
Homo sapiens, Harmonizome dataset CTD Gene-Chemical Interactions

Link: http://ctdbase.org/detail.go?type=chem&acc=D008733
Set type: chemical
Association: gene-chemical associations by manual literature curation
Measurement: association by literature curation

Genes (8):
CYP2B6 GLRA1 GABRA2 CYP3A4 CYP2E1 GABRB1 GABBR1 CYP2A6
